# vesicle uncoating

Organism: Sus scrofa
Source: Gene Ontology annotations
Aspect: biological process
Evidence codes: IEA electronic annotation

The disaggregation of a vesicle coat into its constituent components, resulting in removal of the protein coat from a transport vesicle. Uncoating occurs after vesicle budding and can be coupled to vesicle docking and fusion with the target membrane.

Genes annotated directly (2):
- SH3GL1 (SH3 domain containing GRB2 like 1, endophilin A2): involved in, IEA
- VPS4A (vacuolar protein sorting 4 homolog A): involved in, IEA

Further genes annotated to more specific terms (3):
- DNAJC6 (DnaJ heat shock protein family (Hsp40) member C6)
- GAK (cyclin G associated kinase)
- HSPA8 (heat shock protein family A (Hsp70) member 8)

Identifier: GO:0072319
Synonyms: vesicle coat disassembly
Parent terms: is a protein-containing complex disassembly; part of vesicle-mediated transport
Child terms with annotated genes: clathrin coat disassembly (3)
